mmu-miR-7241-5p
Mus musculus, DIANA-TarBase v9

Targets supported by HITS-CLIP (3):
- Acap1 (ArfGAP with coiled-coil, ankyrin repeat and PH domains 1)
- Gzmb (granzyme B)
- Sec11c (SEC11 homolog C, signal peptidase complex subunit)
